# ADP binding

Organism: Mus musculus
Source: Gene Ontology annotations
Aspect: molecular function
Evidence codes: IBA biological aspect of ancestor; IDA direct assay; IEA electronic annotation; IMP mutant phenotype; ISO sequence orthology; ISS sequence or structural similarity

Binding to ADP, adenosine 5'-diphosphate.

Genes annotated directly (21):
- Abcc8 (ATP-binding cassette, sub-family C member 8): enables, IDA (occurs in plasma membrane; directly positively regulates inward rectifier potassium channel activity) PMID:7502040
- Abcg1 (ATP binding cassette subfamily G member 1): enables, IEA; ISO
- Apaf1 (apoptotic peptidase activating factor 1): enables, IEA
- Atp5f1a (ATP synthase F1 subunit alpha): enables, IBA; ISO; IEA
- Chordc1 (cysteine and histidine rich domain containing 1): enables, IDA PMID:23184943
- Ern1 (endoplasmic reticulum to nucleus signalling 1): enables, IEA; ISO
- Lonp1 (lon peptidase 1, mitochondrial): enables, IEA; ISO
- Msh2 (mutS homolog 2): contributes to, IEA; ISO
- Msh6 (mutS homolog 6): contributes to, IEA; ISO
- Myo18a (myosin XVIIIA): enables, ISS; ISO
- Myo3a (myosin IIIA): enables, ISS; ISO
- Nlrp3 (NLR family, pyrin domain containing 3): enables, ISS; ISO
- Nme1 (NME/NM23 nucleoside diphosphate kinase 1): enables, IDA PMID:37672589; ISS; IEA; ISO
- Nod2 (nucleotide-binding oligomerization domain containing 2): enables, ISS
- Pgk1 (phosphoglycerate kinase 1): enables, IBA; ISO
- Pgk2 (phosphoglycerate kinase 2): enables, IBA
- Ppp5c (protein phosphatase 5, catalytic subunit): enables, IEA; ISO PMID:23184943
- Prkag1 (protein kinase, AMP-activated, gamma 1 non-catalytic subunit): enables, ISS; ISO; IEA
- Ruvbl1 (RuvB-like AAA ATPase 1): enables, IDA PMID:17636026; IEA
- Ruvbl2 (RuvB-like AAA ATPase 2): enables, IDA PMID:17636026; IEA
- Vcp (valosin containing protein): enables, IMP PMID:15740751; ISO; IEA

Genes annotated directly: enables, ISO (14):
- Atp1a1 (ATPase, Na+/K+ transporting, alpha 1 polypeptide)
- Atp5f1b (ATP synthase F1 subunit beta)
- Cyb5r3 (cytochrome b5 reductase 3)
- Gck (glucokinase)
- Glud1 (glutamate dehydrogenase 1)
- Mat1a (methionine adenosyltransferase 1A)
- Myo7a (myosin VIIA)
- Myo9b (myosin IXb)
- Pkm (pyruvate kinase, muscle)
- Prkag2 (protein kinase, AMP-activated, gamma 2 non-catalytic subunit)
- Prps1 (phosphoribosyl pyrophosphate synthetase 1)
- Prps1l3 (phosphoribosyl pyrophosphate synthetase 1-like 3)
- Prps2 (phosphoribosyl pyrophosphate synthetase 2)
- Tap2 (transporter 2, ATP-binding cassette, sub-family B (MDR/TAP))

Genes annotated directly: enables, ISS; IEA; ISO (4):
- Coq8a (coenzyme Q8A)
- Nme3 (NME/NM23 nucleoside diphosphate kinase 3)
- Gclc (glutamate-cysteine ligase, catalytic subunit)
- Abcd1 (ATP-binding cassette, sub-family D member 1)

Genes annotated directly: enables, ISO; IEA (6):
- Mief1 (mitochondrial elongation factor 1)
- Myh9 (myosin, heavy polypeptide 9, non-muscle)
- Myh10 (myosin, heavy polypeptide 10, non-muscle)
- H1f4 (H1.4 linker histone, cluster member)
- P2ry1 (purinergic receptor P2Y, G-protein coupled 1)
- Tap1 (transporter 1, ATP-binding cassette, sub-family B (MDR/TAP))

Complexes and other annotated entities (1):
- Inward rectifying potassium channel complex, Kir6.2-SUR1: enables, ISS

Identifier: GO:0043531
Synonyms: adenosine 5'-diphosphate binding; adenosine diphosphate binding
Parent terms: is a adenyl ribonucleotide binding; is a anion binding
